Organism: Rattus norvegicus
Source: miEAA, miRBase Pubmed precursor

microRNAs (1):
- rno-mir-200c

microRNA set: 14573789
